Precordial pain
Homo sapiens, Enrichr library PheWeb 2019

Set type: genes mapped to variants associated with a trait
Resource: http://pheweb.sph.umich.edu/

Genes (18):
- GOLGA3 (golgin A3)
- CORO7-PAM16 (CORO7-PAM16 readthrough)
- RP11-597K23.2
- COCH (cochlin)
- RNF145 (ring finger protein 145)
- TRUB1 (TruB pseudouridine synthase family member 1)
- FLT4 (fms related receptor tyrosine kinase 4)
- PABPC5 (poly(A) binding protein cytoplasmic 5)
- CORO7 (coronin 7)
- FBLN1 (fibulin 1)
- PAM16 (presequence translocase associated motor 16)
- HMHB1 (histocompatibility minor HB-1)
- EFCAB8 (EF-hand calcium binding domain 8)
- CERS4 (ceramide synthase 4)
- MEF2A (myocyte enhancer factor 2A)
- EYS (EGF-like photoreceptor maintenance factor)
- MAF (MAF bZIP transcription factor)
- POGK (pogo transposable element derived with KRAB domain)
